# 16728581-SuppTable1

Organism: Homo sapiens
Source: Harmonizome dataset GeneSigDB Published Gene Signatures
Set type: PubMedID
Association: gene-PubMedID associations by PubMedID of publication reporting gene signature
Measurement: association by data aggregation

Genes (963):
ABCA7, ABCB8, ABCC6, ABCD4, ABCG2, ABHD17A, ABHD2, ABHD5, ABTB1, ACAA1, ACAP1, ACBD4, ACO2, ACOT7, ACOX2, ACTG1, ACTG2, ACTN1, ADAM23, ADAMTSL2, ADAP2, ADARB1, ADCY3, ADGRB1, ADGRB2,
ADGRL1, ADISSP, ADM, AEBP1, AEN, AFTPH, AGO2, AGPAT2, AHSA2P, AIDA, AKAP1, AKAP4, ALCAM, ALDH5A1, ALG13, AMPD3, ANG, ANK2, ANKRD13B, ANKRD19P, ANKRD26, ANKRD27, ANKS1B, ANO4, ANOS1,
ANXA11, ANXA2, ANXA5, AP2S1, AP3B1, APLNR, APLP2, APOC1, APPBP2, ARCN1, ARF3, ARF4, ARHGAP15, ARHGAP33, ARHGAP4, ARHGAP45, ARHGAP9, ARHGDIB, ARHGEF39, ARL4C, ARL6IP4, ARMC9, ARNT, ARPC4, ARPP19,
ARRB2, ASAP1, ASMTL, ASPSCR1, ATF4, ATF6B, ATF7, ATG9A, ATP2A1, ATP2A2, ATP2B2, ATP5ME, ATP6V1G1, AXIN2, AZI2, AZIN1, BAD, BCAS1, BCL2L13, BCLAF1, BDH1, BDKRB2, BGN, BHLHE40, BHLHE41,
BIN1, BIRC2, BLOC1S1, BMP5, BMP7, BORCS6, BORCS8, BST2, BTN3A1, BTN3A3, BTNL9, C18orf54, C1orf162, C1QB, C2orf72, C3AR1, C6orf89, C9orf40, CACNA1A, CACNB1, CALHM2, CAMSAP1, CAPN3, CAPZB, CARD14,
CARD8, CASP6, CBR1, CC2D1A, CCDC106, CCDC150, CCDC6, CCDC77, CCDC78, CCHCR1, CCL23, CCM2L, CCNC, CCNF, CD14, CD163, CD37, CD44, CD69, CD8B, CDC27, CDC37L1, CDC50A, CDHR5, CDIPT,
CDK10, CDK16, CDK5RAP3, CDS2, CELA2B, CEP57L1, CEP78, CFTR, CGB7, CGGBP1, CGREF1, CHMP4B, CHST12, CIRBP, CISD3, CKMT1A, CLDN1, CLEC7A, CLIP1, CLPS, CMKLR1, CMTR1, CNGB1, COG4, COL11A1,
COL16A1, COL1A1, COL1A2, COL26A1, COL5A1, COL5A2, COL6A2, COL8A1, COPB1, COQ4, COX11, COX7C, CPA1, CPA2, CPB1, CPOX, CPPED1, CPSF7, CPVL, CRAT, CREBRF, CSDE1, CSF1R, CSPG4, CTBP2,
CTIF, CTRB2, CTRC, CTXN1, CXCL14, CYB5R3, CYBB, CYLD, CYP24A1, CYP4F3, CYRIA, CYTH4, DAG1, DALRD3, DBF4B, DCHS1, DDR1, DDX3Y, DEGS2, DENND5A, DFFA, DGLUCY, DIAPH2, DLG4, DMC1,
DNAJB11, DNAJC22, DNASE1L1, DNPH1, DOCK8, DOK6, DRD3, DST, DUSP8, DVL2, DXO, DYNLT3, EBF1, EDA, EEIG1, EFEMP2, EGFL7, EIF2A, EIF2AK3, EIF3A, EIF3K, ELF3, ELK1, ELN, ELOVL2,
ELOVL7, EMP1, EMSY, ENO1, ENSA, ENTPD1, EPB41L5, EPHA3, EPO, EPS8L1, EPS8L2, EPYC, ERCC6, ERG28, ERLIN2, ERP44, ESRP1, EVI2A, EVL, F11R, F12, F5, F7, FAM20B, FAM216A,
FAM3A, FAM53B, FAXDC2, FBXL19, FBXL7, FBXO44, FCGR3B, FDXR, FETUB, FGL2, FHOD3, FKBP8, FLRT3, FLT4, FN1, FNDC1, FNDC3B, FNIP2, FOLR2, FOXP1, FRZB, FTH1, FUBP1, FUT6, FXR1,
FYB1, FZD6, GABBR2, GABRA6, GABRD, GAD2, GADD45A, GALNT10, GALT, GAS2L1, GATAD2A, GATB, GBA1, GBE1, GCG, GCHFR, GFPT1, GGT5, GHITM, GIMAP8, GIT2, GJA1, GLI1, GLIS3, GLUD1,
GLYCTK, GMPR2, GNB5, GPAT3, GPN1, GPR153, GPR155, GPR162, GRK5, GSG1, GTF2A1L, GTF2I, GTSE1, H2AC25, H4C12, HAO1, HAPLN1, HAUS7, HBA1, HBB, HCFC1R1, HDAC4, HECA, HGD, HIPK1,
HLA-DMB, HLA-DPA1, HLA-DPB1, HLA-DQB1, HLA-DRA, HLA-DRB3, HLX, HMG20B, HMGCLL1, HMGN2, HNRNPLL, HR, HSD17B10, HSD17B11, HSP90B1, HSPG2, HTR7, ID4, IER3, IFFO1, IFRD1, IGBP1, IGF2BP2, IGFLR1, IGHGP,
IGKC, IGSF6, IL11, IL11RA, IL1B, IL6ST, IL7, IMPDH1, INHBA, INS, INTS15, INVS, IPO7, IQCC, IQCK, IRAG1, IRAK3, ISOC2, ITGA7, ITGA9, ITGAV, ITGB1, ITGB2, ITPR3, ITSN1,
IVNS1ABP, JAG1, JAK1, JMJD1C, JSRP1, JUP, KATNB1, KCNH6, KCNK1, KCNK10, KDM4A, KDM5B, KDM5D, KDM8, KHDRBS1, KIAA0930, KIAA1549, KIF1B, KIF5B, KIFC2, KITLG, KLF11, KLF16, KLF3, KLF6,
KLHL23, KLHL24, KLHL25, KLHL3, KRABD4, KRT18, KRT19, L3MBTL1, LAMB1, LAPTM5, LCK, LCN2, LCOR, LDLR, LGALS8, LHFPL6, LIF, LILRA2, LILRA6, LINC00205, LMO2, LPCAT4, LPIN1, LPL, LRAT,
LRATD2, LRFN1, LRFN4, LRP1, LRRC14, LRRC17, LRRC37A2, LRRFIP1, LRRN2, LSM14B, LST1, LTB4R, LTBP1, LTBP2, LTO1, LURAP1, LY6H, LZTFL1, MACF1, MAD1L1, MAFF, MAGEA11, MAGI1, MAN2A1, MAN2B2,
MAP1LC3B2, MAP4K5, MAP6D1, MAP7, MAP7D3, MAPK11, MAPK12, MAPK3, MAPK8IP2, MARCHF2, MARCHF5, MARCHF6, MAST2, MAST4, MBD3, MCM8, MDGA2, MECP2, MED12, MED20, MEF2C, MEIS2, MEOX1, MFHAS1, MGP,
MICALL2, MICOS10P1, MIR21, MKLN1, MKS1, MMP24, MNDA, MPEG1, MPHOSPH9, MROH1, MRPS12, MRPS26, MRPS34, MS4A4A, MS4A6A, MS4A7, MSR1, MTARC2, MTCL2, MTMR1, MTRF1L, MUC3A, MUM1, MVB12B, MX2,
MXD4, MYEF2, MYH11, MYH9, MYLK, MYO15B, MYO5C, NAAA, NAIP, NAPEPLD, NAPSB, NCKAP1, NDST1, NDUFA7, NDUFB7, NEB, NEDD4L, NEURL1B, NFAM1, NFATC3, NFATC4, NFKBIB, NFKBIZ, NHERF2, NKG7,
NLGN4X, NMT1, NNMT, NOG, NOL7, NOTCH3, NOX1, NPAS2, NPEPL1, NPHP4, NPM3, NPY1R, NR2F1, NR2F2, NR5A2, NT5E, NT5M, NUCB1, NUDC, NUDT18, NUP98, NYX, OGG1, OGT, OLFML2B,
OPA3, OR2A9P, OR7A17, ORC5, OS9, OSBP, OTOR, P2RY10, PADI4, PAFAH1B1, PAGR1, PAK5, PALM, PALS1, PAPOLA, PARD3, PATJ, PATL1, PAX6, PBX2, PCBP4, PCM1, PCOLCE, PCOLCE2, PCYOX1L,
PDE2A, PDE4DIP, PDK3, PEA15, PER1, PERP, PFKFB3, PGAP3, PHACTR2, PHF21A, PHF24, PHLDA1, PHLDB1, PID1, PIGT, PIK3CD, PIK3R1, PILRB, PIN1, PIP4K2B, PITRM1, PIWIL1, PKDCC, PLA2G1B, PLAUR,
PLCG1, PLEKHF2, PLGRKT, PLN, PLOD2, PLS1, PLXDC1, PLXNC1, PLXND1, PMCHL1, PMP22, PNLIP, PNLIPRP1, PNLIPRP2, PNPLA3, PNPLA4, PNPO, POLR1HASP, POLR2E, POU6F1, PPA1, PPIC, PPIP5K1, PPP1R15A, PPP2CB,
PPP3CA, PQBP1, PRELP, PRF1, PRKAR1B, PRKCB, PRKD1, PRKRIP1, PRKY, PRLR, PROC, PRPF18, PRR19, PRRC2A, PRRC2C, PRSS2, PRSS3, PRSS35, PSMD5, PSME4, PSPH, PTDSS1, PTGER2, PTGER3, PTP4A2,
PTPA, PTPRC, PXMP4, PYGL, QPRT, QSER1, R3HDM4, RAB11FIP1, RAB18, RAB1A, RAB28, RABEP2, RABEPK, RABL2B, RANBP10, RANBP3, RAPH1, RARA, RASA2, RASGRP2, RASL12, RASSF5, RBBP6, RBBP8NL, RBL1,
RBM33, RCAN1, RCC1L, RECK, REG1A, REG1B, REG3A, RELA, REX1BD, RGPD2, RGS1, RGS12, RGS17, RHOQ, RHPN1, RICTOR, RIN3, RIPOR2, RMI1, RNASE4, RNASE6, RND2, RNF11, RNF32, RNF6,
RNFT2, RO60, RPGRIP1L, RPS28, RPS4Y1, RPS6KA3, RRAGC, RTKN2, RTN4, RXRB, RYBP, S100A2, SAC3D1, SAMD14, SAMM50, SARM1, SAV1, SC5D, SCARA5, SCARB2, SCARF2, SCNN1A, SEMA3B, SEMA3F, SEPHS1,
SEPTIN4, SEPTIN6, SERP1, SERPINA10, SERPINA3, SETBP1, SFRP1, SFXN3, SGCD, SGO2, SH3GLB1, SIGLEC7, SIGMAR1, SIK3, SIPA1L1, SIRT1, SIVA1, SKP2, SLC13A3, SLC13A4, SLC25A31, SLC26A6, SLC26A7, SLC27A3, SLC2A4RG,
SLC2A8, SLC36A4, SLC39A14, SLC48A1, SLC49A3, SLC5A12, SLC6A6, SLC7A1, SLCO2B1, SLF2, SMARCC2, SMARCD3, SMC1A, SMNDC1, SNED1, SNRNP25, SNX9, SOCS5, SOHLH2, SOX12, SOX15, SOX2-OT, SP2, SP8, SPATA20,
SPHK1, SPIN2A, SPON2, SQSTM1, SRPK1, SRRT, SRSF8, SSR3, SST, SSTR2, ST8SIA1, STAB1, STAC3, STARD4, STIMATE, STK17A, STK24, STK40, SUCO, SUFU, SUGP2, SULT1A2, SULT1A4, SUOX, SVIP,
SYNE3, SYNGR1, SYNJ2, SZRD1, TAB2, TACC3, TACSTD2, TAL1, TAPT1, TARDBP, TASOR, TBC1D17, TBC1D9, TBX4, TBX6, TCAP, TCF3, TEFM, TENM1, TGFBI, THBS2, THEM6, THY1, TIMM17B, TINAG,
TJP1, TLCD3B, TM4SF1, TM4SF20, TM4SF5, TM9SF3, TM9SF4, TMED5, TMEFF2, TMEM100, TMEM123, TMEM129, TMEM132E, TMEM161A, TMEM167B, TMEM176A, TMEM259, TMEM62, TMEM74B, TMEM91, TMPRSS2, TNFAIP8, TNFRSF11A, TNFRSF21, TNKS2,
TNXA, TOMM34, TOP1, TOR1AIP1, TOR1B, TP53, TP53BP2, TP53TG1, TPCN1, TPD52, TPGS2, TPM2, TPRG1, TRAF3IP3, TRAK1, TRAM1, TRAPPC6A, TRIM62, TRMT1, TRO, TRPC4, TUBA1C, TUBB6, TUBBP5, TYROBP,
U2AF1L4, UBA5, UBAP1, UBE2H, UBE3B, UCHL5, UFL1, UNKL, UQCR11, USP14, USP38, USP47, USP5, USP54, USP9X, USP9Y, VAPA, VCAN, VEGFA, VEZF1, VMO1, VPS13D, VPS45, VRTN, VSIG10,
VSIG4, VTI1A, WAS, WDFY2, WDFY3, WDR45B, WDR82, WLS, XBP1, XK, XPR1, XRCC1, YPEL1, YWHAH, YY1, ZBTB14, ZBTB7A, ZDHHC8BP, ZFAND5, ZFYVE21, ZHX2, ZNF117, ZNF165, ZNF180, ZNF221,
ZNF248, ZNF318, ZNF496, ZNF500, ZNF521, ZNF613, ZNF654, ZNF692, ZNF697, ZNF710, ZNF74, ZNF80, ZRANB1

Study: PMID:16728581
Link: http://genesigdb.org/genesigdb/signaturedetail.jsp?signatureId=16728581-SuppTable1
